Organism: Homo sapiens
Source: GeneSigDB
Tissue: Leukemia
Study organism: Human
Platform: Agilent_HumanGenome
Source paper: PMID 18480837, SuppTable21

Genes (45):
F2R, TRPM6, LTBP1, SOCS1, CISH, CRX, RUBCNL, PLB1, CD44, SLC4A10, ATP2B4, SLC2A1, EMILIN2, MYOM2, GAPDH, NQO2, CD9, SPATS2, MAD1L1, PIM1, CCND1, BATF, ADM, ZDHHC20, LDHA,
NDUFV2, HEMGN, P2RX5, GUSB, OPLAH, BCL2L1, CD14, UGCG, PLEK2, SLAMF1, IL3RA, PWP1, SOCS3, HRH4, SOCS2, CHSY1, HBG1, HMOX1, NEBL, HPRT1

Signature: Leukemia_Puigdecanet08_48genes
SuppTable2 Configuration of the 48 custom TaqMan Low Density Array (LDA) platform.
